Organism: Homo sapiens
Source: Harmonizome dataset ENCODE Histone Modification Site Profiles
Set type: histone modification site profile
Association: gene-histone modification site profile associations by modification of histone near gene in cell line
Measurement: histone DNA-binding by ChIP-seq

Genes (1139):
ABCA17P ABCA3 ABCA5 ABHD3 ACO2 ACOT12 ACOT13 ACOX3 ACOXL ACSM1 ACSM3 ACTL7A ACTL8 ACTL9 ACTN2 ACTR3BP2 ADAM1A ADAMTS5 ADAMTSL3 ADAR ADCY7 ADCYAP1 ADGRE3 AFG3L1P AGGF1
AHR AJUBA AK2 AK5 AKAP11 AKAP19 AKR1D1 ALG13 ALOX15B ALPK3 AMER2 AMN1 ANAPC15 ANKRD18B ANKRD26P3 ANKRD28 ANKRD30B ANKRD30BP2 ANKRD36BP2 ANKRD54 ANP32AP1 ANPEP ANXA2P2 ANXA2R AP4S1
APOBEC3B APOL3 ARFGAP3 ARG2 ARHGAP39 ARRB2 ART1 ASGR2 ASMT ATF7IP2 ATG16L1 ATMIN ATP5F1B ATP5F1EP2 ATP6V1G2 ATP9B AVPR1A B3GALT1 B3GNT5 BAAT BCL2L13 BDH1 BEX5 BMP4 BOK
BPIFA2 BRD7P3 BTNL8 C10orf88 C14orf93 C15orf32 C15orf40 C1orf174 C1orf52 C1orf56 C1QA C1RL-AS1 C20orf96 C22orf31 C3P1 C8orf44 C8orf44-SGK3 CABS1 CACNA1B CACNG5 CACYBP CALN1 CALY CASP14 CASP2
CATSPER2 CBR1 CBY3 CCDC144A CCDC144BP CCDC177 CCDC82 CCDC87 CCER1 CCL14 CCL18 CCL19 CCNC CCNJ CCNQ CCNQP1 CCR7 CCT8L2 CD1A CD1B CD1C CD24 CD300A CD40LG CD5
CD7 CDA CDC16 CDC25A CDC27 CDIP1 CDK10 CEACAM18 CEACAM5 CECR7 CELSR2 CENPBD1P CEP15 CER1 CERS6 CFAP144P1 CFAP43 CFAP90 CFHR4 CHEK2P2 CHGA CHODL CIMIP4 CLCA3P CNNM4
CNTD1 COA3 COA4 COMMD5 COMMD9 COX6A2 COX8C CPM CPQ CREB3 CRLF2 CRTAP CSF2RA CSNK1A1L CSRP3 CST13P CSTF2 CTAGE10P CTDSPL CTSF CYB5A CYBC1 CYP11B1 CYP1A2 CYP2B6
CYP2F1 CYP4F29P CYP4Z2P CYTH4 CYYR1 DACT2 DBIL5P DBIL5P2 DCAF4L2 DCANP1 DCK DCTN4 DDO DDOST DDX11L10 DDX11L2 DDX25 DEFA6 DEFB131A DET1 DGKD DGKQ DHRS1 DHRS4L2 DHX40
DIO2 DIO3 DIS3L2 DLEU2L DLGAP5 DLX3 DMAC2L DMRTA1 DNAAF5 DNAH17 DNAH8 DNAI3 DORIP1 DRD3 DRG1 DSCR9 DTD1 DTL DUOX2 DUOXA2 DYNC1LI2 E2F6 EDNRB EFHB EHD2
EID2B EIF1 EIF2AK4 EIF4A2 EIF4E EIF5A2 ELFN1 ELOVL3 ENTPD6 EPCIP EPHX2 EPM2AIP1 EPS15L1 ESYT3 EXOSC10 EXOSC2 EZR FAM174B FAM181A FAM215A FAM219B FAM225A FAM225B FAM27E5 FAM47A
FAM81B FBP1 FBXO39 FCMR FCN1 FEM1C FEV FGD3 FGF7 FLJ25758 FLJ31662 FLJ36000 FLT3 FMC1 FMN1 FN3K FOLH1 FOXA2 FOXO3B FOXRED2 FPR1 FPR3 FSCB FSIP1 FTHL17
FTMT FZD2 GALNT1 GALNT9 GARIN5A GCAT GCNT1 GCSAML GEMIN4 GFRA4 GLS2 GLT6D1 GLUD2 GNL3 GNL3L GOLGA5 GOLGA8A GP2 GPATCH2L GPN2 GPR139 GPR180 GPR39 GPR50 GSC2
GSTM2P1 GSTM3 GTF2IRD1 GTF3C2 GYG2P1 H1-6 H1-7 H2AC16 H2AJ H2BC3 H3C3 HAO1 HDGFL1 HDHD5 HEMGN HERC2P4 HHEX HLTF HMOX2 HOXB2 HOXB3 HOXB6 HOXD10 HPS3 HSD17B4
HSP90AB4P HSPA2 HTR1A HYDIN HYKK IER5L IFTAP IGSF11 IGSF9B IL1R2 IL3RA ILKAP INTS7 IPO4 IQCF2 IQCK ITGB3 ITPRID1 JRKL KBTBD7 KCNA10 KCNA3 KCNH4 KCNJ5-AS1 KCNQ1OT1
KCNRG KCNS2 KDM3A KDM3B KDM4E KHSRP KIF1B KIF2B KIF3B KIF4B KIF5C KIR2DL1 KIR2DL3 KIR2DS4 KIR3DL1 KIR3DL2 KIR3DL3 KIR3DX1 KLHL35 KLKP1 KLRC1 KLRD1 KNOP1 KRABD2 KRT222
KRT6A KRTAP10-11 KRTAP10-5 KRTAP10-8 KRTAP12-2 KRTAP12-3 KRTAP12-4 KRTAP19-2 KRTAP2-4 KRTAP4-6 KRTAP7-1 KRTAP9-8 L2HGDH LAIR2 LAMC1 LAPTM5 LAYN LBR LCMT2 LCN8 LDHB LHFPL7 LILRA1 LILRB1 LILRB4
LILRP2 LINC00207 LINC00272 LINC00304 LINC00327 LINC00421 LINC00494 LINC01554 LINC01555 LINC01559 LINC02872 LIPG LITAF LOC100130673 LOC100131347 LOC100190940 LOC100289511 LOC100289650 LOC100499194 LOC100505715 LOC100505776 LOC100506730 LOC100507205 LOC100507351 LOC145474
LOC150935 LOC255654 LOC284009 LOC284344 LOC285593 LOC392364 LOC401320 LOC440040 LOC440300 LOC441601 LOC642236 LOC643441 LOC644554 LOC650226 LOC653486 LOC654342 LOC730102 LOC90246 LRG1 LRP2BP LRRC23 LRRC4 LRRC8B LRSAM1 LUC7L2
LYLDT1 LYPD5 LYPLAL1 LYSMD2 LZTFL1 MACROD2 MACROD2-AS1 MAGEB2 MAGEB6 MAGEC1 MAGEL2 MAN2A1 MAP10 MAP3K20-AS1 MAP6 MAPDA MAPKBP1 MATN3 MBOAT4 MCC MCMDC2 MCTS2 MED12L MEG3 MEGF10
MEI1 MEIOC MESTIT1 METTL22 METTL8 MFAP1 MIDEAS MINDY3 MIR1247 MIR1260A MIR1262 MIR127 MIR1282 MIR1301 MIR130B MIR136 MIR147A MIR153-1 MIR17 MIR18A MIR1908 MIR196A1 MIR19A MIR19B1 MIR20A
MIR218-2 MIR26A2 MIR301B MIR3064 MIR3121 MIR3156-2 MIR3184 MIR3194 MIR32 MIR3690 MIR376A2 MIR376C MIR378C MIR379 MIR3910-1 MIR3910-2 MIR3911 MIR3914-1 MIR3914-2 MIR3920 MIR3975 MIR423 MIR4255 MIR4264 MIR4290
MIR4300 MIR431 MIR432 MIR433 MIR4422 MIR4457 MIR4460 MIR4471 MIR4480 MIR4509-1 MIR4509-2 MIR4509-3 MIR4685 MIR4687 MIR4711 MIR4743 MIR4762 MIR504 MIR5047 MIR519B MIR525 MIR526B MIR548Y MIR556 MIR563
MIR622 MIR650 MIR654 MIR658 MIR663A MIR888 MIR890 MIR92A1 MLH1 MLNR MNS1 MORC2 MOV10L1 MPHOSPH6 MPP3 MPZL2 MRGPRD MRGPRG MRGPRG-AS1 MRGPRX1 MROH7 MROH7-TTC4 MRS2P2 MS4A13 MS4A6A
MSRB2 MT1DP MTFP1 MTUS2 MYH7 MYH8 MYO1H N4BP3 NACA4P NANS NAT2 NAT8B NAXD NCOA7 NCOR1P1 NDUFA6 NDUFS4 NEFH NEK3 NEK5 NFKBIL1 NGB NIN NLRP10 NMRAL1
NOP9 NPY4R NR1D1 NR1I3 NR4A2 NRBF2 NRBP2 NSMCE4A NSRP1 NTMT2 NUDT16L2P OLIG1 OMG OPN1SW OPN3 OR10A4 OR10A5 OR10AD1 OR13C4 OR13J1 OR1E1 OR1M1 OR1S2 OR2A12 OR2AT4
OR2Z1 OR3A1 OR3A2 OR3A3 OR4A47 OR4A5 OR4C11 OR4C12 OR4C13 OR4C16 OR4C46 OR4C6 OR4D5 OR4D6 OR4F13P OR4F15 OR4F6 OR4M2 OR51D1 OR51F2 OR52E6 OR52K2 OR52R1 OR56A5 OR5AC2
OR5AK2 OR5AR1 OR5B12 OR5B17 OR5B2 OR5B3 OR5F1 OR5T1 OR5W2 OR6C2 OR6P1 OR6W1P OR7A10 OR7A17 OR7C1 OR7C2 OR7D4 OR7E24 OR7G1 OR7G2 OR7G3 OR8B8 OR8S1 OR9A4 OR9G1
OR9G4 OR9G9 ORC5 ORM2 OTOP3 OTULINL P2RX5 P2RX5-TAX1BP3 PAAF1 PACS2 PAGE2 PAGE3 PALM2AKAP2 PAPLN PAPOLB PARP14 PARVA PATE4 PAXX PBRM1 PCDH17 PCDH8 PCDHB11 PCDHB13 PCDHB3
PCDHB5 PCDHB6 PCDHGA1 PCDHGA5 PCDHGA7 PCDHGB1 PCDHGB3 PCDHGB6 PCDHGC3 PCED1A PCP4L1 PCSK6 PDF PDIA5 PEG10 PGK2 PHF12 PHF20 PHF5A PI4K2B PIAS3 PIGK PIM2 PITPNC1 PLA2G4F
PLAAT5 PLCB2 PLD4 PLGRKT PLPP2 PODXL2 POLE4 POLG2 POLR2M POM121L12 POTEC POTEH POU2F1 POU4F3 PPBP PPM1F PPP1R3D PRAMEF1 PRAMEF2 PRAMEF4 PRCC PRDM2 PRELID3A PRG2 PRKACG
PRKAR1B PROK2 PROZ PRR21 PRR5-ARHGAP8 PRR9 PRSS38 PRSS58 PSG1 PSG10P PSG11 PSG2 PSG3 PSG4 PSG5 PSG6 PSG7 PSG8 PSMB2 PSMB7 PSMD11 PSMD5 PSORS1C2 PTN PTPDC1
PTPRS PTTG1 PUS3 PXDN PXDNL R3HCC1L RAB11FIP5 RAB29 RAB41 RABGAP1 RACGAP1P1 RAD9B RAMAC RANBP17 RANBP6 RANGAP1 RASL10A RASSF8 RBMXL2 RBMY1F RBMY2FP RBMY3AP RDH16 REN RFLNA
RFPL3 RFWD3 RFX3 RHEX RIBC2 RIMBP2 RIPK1 RNASE11 RNASE12 RNASE9 RNF126 RNF130 RNPC3 RNU6ATAC ROCK1P1 RP9P RPA2 RPF1 RPF2 RPIA RPL10L RPL12 RPL21 RPL21P28 RPL23
RPL26 RPL29 RPL4 RPP30 RPS2 RPS3A RPS4Y2 RPS6KA2 RPS6KA5 RPTN RTL1 RTL6 S100A12 SACS SAMD15 SATL1 SBF1P1 SCGB1B2P SCGB1C1 SCGB2B3P SDF2 SDHAF4 SDR42E1 SEC14L4 SEC22B
SECISBP2 SELENOS SEMG1 SEPHS2 SERPINA12 SERPINA4 SERPINA9 SERPINE1 SET SFI1 SGCE SHE SIGLEC11 SIGLEC17P SIGLEC5 SIGLEC8 SIGLECL1 SIM2 SIRPB1 SIRPB2 SIRPD SIVA1 SLA SLC10A5 SLC13A3
SLC22A12 SLC22A15 SLC22A2 SLC26A10P SLC35G3 SLC35G5 SLC3A2 SLC45A2 SLC66A1LP SLC6A3 SLC9A7P1 SLC9B1 SLCO1A2 SMC1B SMCO1 SMCR8 SMIM15 SNAR-E SNAR-F SNHG1 SNHG9 SNIP1 SNORA10 SNORA11B SNORA21
SNORA30 SNORA4 SNORA63 SNORA64 SNORA65 SNORA70C SNORA70G SNORA78 SNORA80E SNORD103C SNORD114-7 SNORD114-8 SNORD12 SNORD121A SNORD12B SNORD16 SNORD18A SNORD18B SNORD18C SNORD2 SNORD22 SNORD25 SNORD26 SNORD27 SNORD28
SNORD29 SNORD30 SNORD31 SNORD36A SNORD36C SNORD56 SNORD57 SNORD59A SNORD59B SNORD65 SNORD83A SNORD83B SNORD86 SNORD97 SNRPB2 SNX16 SNX32 SNX8 SORD SOX14 SOX30 SP6 SPAG7 SPAM1 SPATA18
SPATA3 SPOP SPRR4 SRSF5 SSTR1 SSX8P ST8SIA6 STAT1 STIM1 STK32C STK38L STKLD1 STOML2 STOX2 STRA6 STRN3 STXBP5L SULT4A1 SUMO3 SUN5 SUPT6H SWAP70 SYN3 SYT12 TAF1C
TAF1L TAF7 TAOK2 TARM1 TARS1 TAS1R2 TAS1R3 TASOR TASOR2 TBC1D3 TBC1D3F TBX10 TC2N TCEAL2 TCF20 TDP2 TDRD10 TEC TERC TERF1 TEX19 TEX38 TEX55 TFAP2E TFG
TFIP11 TFPI TGFB1I1 THBS2 THEM4 TIAL1 TIFA TIMCC TLN1 TLR1 TM9SF2 TMED1 TMED8 TMEM114 TMEM125 TMEM132B TMEM184B TMEM185B TMEM218 TMEM220 TMEM233 TMEM268 TMEM33 TMEM45B TMEM98
TMPRSS12 TMPRSS7 TNFRSF9 TNFSF11 TNFSF9 TNK1 TOMM22 TOP3A TPD52L3 TPRKB TPST2 TRAK1 TRIM32 TRIM4 TRIM44 TRIM48 TRIM64C TRMT44 TRPM7 TSG1 TSPEAR-AS2 TSPYL3 TSPYL5 TSSK1B TSSK4
TTC3P1 TTLL10 TTLL2 TTTY13 TTTY5 TTYH1 TUBA8 TUBB8 TUBG2 TUBGCP4 TXNIP UBE2S UBQLNL UGT1A1 UNC93A URB1 URB1-DT USF1 USP17L6P USP9Y UTP14C UTP23 VANGL1 VCPIP1 VN1R2
VPS16 VPS29 VWA8 WBP2NL WDR36 WDR76 WFDC12 XAGE3 XKR3 YBX3P1 YWHAE ZBED6 ZCCHC12 ZCCHC7 ZFHX2 ZFR2 ZFYVE27 ZIK1 ZKSCAN7 ZMAT1 ZMYM4 ZMYM6 ZNF135 ZNF137P ZNF222
ZNF233 ZNF239 ZNF256 ZNF274 ZNF280B ZNF280D ZNF281 ZNF283 ZNF329 ZNF350 ZNF404 ZNF416 ZNF432 ZNF441 ZNF442 ZNF473CR ZNF492 ZNF512 ZNF528 ZNF534 ZNF540 ZNF544 ZNF556 ZNF567 ZNF568
ZNF578 ZNF671 ZNF726 ZNF772 ZNF773 ZNF812P ZNF829 ZNF841 ZNF850 ZNF98 ZSCAN12P1 ZSCAN18 ZSCAN23 ZSCAN29

Set: H3K9me3_H1-hESC_hg19_1
